# PMC7299312-pgen.1008601.s013.xlsx-Endo I Down All treatments-Unnamed 2

Organism: Homo sapiens
Source: Enrichr library Rummagene signatures
Set type: gene sets mined from supplementary tables of open-access papers
Resource: https://rummagene.com/

Labelled down (10):
- RGS4 (regulator of G protein signaling 4)
- TNFSF4 (TNF superfamily member 4)
- MEST (mesoderm specific transcript)
- LMO7 (LIM domain 7)
- SERTAD4 (SERTA domain containing 4)
- CCL2 (C-C motif chemokine ligand 2)
- FRY (FRY microtubule binding protein)
- SLC14A1 (solute carrier family 14 member 1 (Kidd blood group))
- EDNRA (endothelin receptor type A)
- RGS5 (regulator of G protein signaling 5)

Study: PMC7299312
